# JUN kinase activity (GO:0004705)

Organism: Homo sapiens
Source: miEAA, GO Annotations indirect mature

microRNAs (99):
- hsa-miR-30e-5p
- hsa-miR-3170
- hsa-miR-203a-3p
- hsa-miR-548s
- hsa-miR-6819-5p
- hsa-miR-7154-5p
- hsa-miR-371b-5p
- hsa-miR-548aw
- hsa-miR-221-3p
- hsa-miR-30a-5p
- hsa-miR-4651
- hsa-miR-433-3p
- hsa-miR-20a-5p
- hsa-miR-4455
- hsa-miR-141-3p
- hsa-miR-30c-5p
- hsa-miR-4280
- hsa-miR-106b-5p
- hsa-miR-450a-2-3p
- hsa-miR-496
- hsa-miR-17-5p
- hsa-miR-450b-5p
- hsa-miR-421
- hsa-miR-557
- hsa-miR-3152-3p
- hsa-miR-342-5p
- hsa-miR-499a-5p
- hsa-miR-199a-3p
- hsa-miR-507
- hsa-miR-214-3p
- hsa-miR-20b-5p
- hsa-miR-3622b-3p
- hsa-miR-6747-5p
- hsa-miR-93-5p
- hsa-miR-192-5p
- hsa-miR-6765-3p
- hsa-miR-33b-5p
- hsa-miR-4480
- hsa-miR-664a-3p
- hsa-miR-126-5p
- hsa-miR-548aj-5p
- hsa-miR-3163
- hsa-miR-574-5p
- hsa-miR-1277-5p
- hsa-miR-3662
- hsa-miR-590-3p
- hsa-miR-27b-3p
- hsa-miR-3190-5p
- hsa-miR-6867-5p
- hsa-miR-4260
- hsa-miR-8060
- hsa-miR-548g-5p
- hsa-miR-5002-5p
- hsa-miR-6855-5p
- hsa-miR-4524a-5p
- hsa-miR-4524b-5p
- hsa-miR-1468-3p
- hsa-miR-548x-5p
- hsa-miR-10a-5p
- hsa-miR-3622a-3p
- hsa-miR-608
- hsa-miR-4282
- hsa-miR-193b-3p
- hsa-miR-3680-3p
- hsa-miR-208a-3p
- hsa-miR-497-3p
- hsa-miR-4635
- hsa-miR-7-5p
- hsa-miR-373-5p
- hsa-miR-548f-5p
- hsa-miR-374b-3p
- hsa-miR-888-5p
- hsa-miR-140-3p
- hsa-miR-641
- hsa-miR-7703
- hsa-miR-33a-5p
- hsa-miR-30b-5p
- hsa-miR-877-5p
- hsa-miR-4795-3p
- hsa-miR-193a-3p
- hsa-miR-6812-5p
- hsa-miR-3650
- hsa-miR-6737-5p
- hsa-miR-125a-5p
- hsa-miR-4325
- hsa-miR-4664-5p
- hsa-miR-4775
- hsa-miR-3613-3p
- hsa-miR-892b
- hsa-miR-616-5p
- hsa-miR-5572
- hsa-miR-1178-3p
- hsa-miR-3926
- hsa-miR-215-5p
- hsa-miR-106a-5p
- hsa-miR-208b-3p
- hsa-miR-3617-5p
- hsa-miR-92a-3p
- hsa-miR-30d-5p
